GO term: RNA-3'-phosphate cyclase activity
Species: Macaca mulatta
Database: Gene Ontology annotations
Description: Catalysis of the reaction: ATP + RNA 3'-terminal-phosphate = AMP + diphosphate + RNA terminal-2',3'-cyclic-phosphate.
Identifier: GO:0003963
Parent terms: is a cyclase activity; is a ligase activity, forming phosphoric ester bonds; is a catalytic activity, acting on RNA
Aspect: molecular function
Evidence codes: IBA biological aspect of ancestor; IEA electronic annotation

Genes annotated directly (1):
- RTCA (RNA 3'-terminal phosphate cyclase): enables, IEA; IBA
